# EPS8L2

Organism: Homo sapiens
Source: miEAA, NPInter mature

microRNAs (5):
hsa-miR-1202, hsa-miR-4274, hsa-miR-1226-3p, hsa-miR-1299, hsa-miR-634
